Ralstonia solanacearum: curated Gene Ontology annotations
Source: UniProt-GOA
Evidence codes: EXP inferred from experiment; ISS sequence or structural similarity

extracellular region (cellular component, GO:0005576)
- rip19 (TAL effector protein Rip19): located in, ISS

host cell nucleus (cellular component, GO:0042025)
- rip19: located in, EXP PMID:23692030
